Galerina marginata CBS 339.88: curated Gene Ontology annotations
Source: UniProt-GOA
Evidence codes: EXP inferred from experiment

serine-type endopeptidase activity (molecular function, GO:0004252)
- POPB (Dual function macrocyclase-peptidase POPB): enables, EXP PMID:28866879; enables, EXP PMID:29051530
